# telencephalon (part 3 of 8)

Organism: Mus musculus
Source: Alliance of Genome Resources curated wild-type expression
Aspect: anatomical structure
Further genes annotated only to more specific terms: 4878

Genes expressed here, continued:
- Sec23a: (TS19, RNA in situ) PMID:16602821
- Sirt7: (TS19, RNA in situ) PMID:16602821
- Acp2: (TS19, RNA in situ) PMID:16602821; (TS22, RNA in situ) PMID:14681479
- Pnkd: (TS19, RNA in situ) PMID:16602821
- Pdxdc1: (TS19, RNA in situ) PMID:16602821
- Wnt16: (TS19, RNA in situ) PMID:18364260; (TS15, RNA in situ) PMID:35831952
- Rbm4: (TS22, RNA in situ) PMID:14681479
- A930024E05Rik: (TS17, RT-PCR) PMID:31317506
- Polr3k: (TS22, RNA in situ) PMID:14681479
- Etv6: (TS19, RNA in situ) PMID:16602821; (TS22, RNA in situ) PMID:14681479
- Serpina5: (TS19, RNA in situ) PMID:20229239
- Cbfb: (TS17, RNA in situ) PMID:20059953; (TS15, RNA in situ) PMID:20059953; 2 more
- Pafah1b2: (TS20, RT-PCR) PMID:22522921; (TS28, RT-PCR) PMID:22522921; 7 more
- Stil: (TS22, RNA in situ) PMID:14681479
- Mir124a-3: (TS17, RNA in situ) PMID:19883498; (TS24, RT-PCR) PMID:21718763; 3 more
- Dchs2: (TS28, RT-PCR) PMID:16059920
- Fabp5: (TS19, RNA in situ) PMID:16602821
- Macrod2: (TS28, western) PMID:30227424
- Nanos3: (TS18, RT-PCR) PMID:26609159
- B3gnt5: (TS22, RNA in situ) PMID:11384981; (TS22, RNA in situ) PMID:14681479
- Ca15 (carbonic anhydrase 15): (TS22, RNA in situ) PMID:14681479
- Aimp1: (TS25, RNA in situ) PMID:11232242
- Mir124a-2: (TS17, RNA in situ) PMID:19883498; (TS24, RT-PCR) PMID:21718763; 3 more
- Aup1: (TS19, RNA in situ) PMID:16602821
- Fhl1: (TS22, RNA in situ) PMID:14681479
- Stard3: (TS22, RNA in situ) PMID:14681479
- Gpr85: (TS17, RNA in situ) PMID:15018813
- Arf6: (TS26, western) PMID:21069828; (TS28, western) PMID:21069828; 3 more
- Spdef: (TS22, RNA in situ) PMID:14681479
- Vipr2: (TS22, RT-PCR) PMID:17115416; (TS22, RNA in situ) PMID:14681479
- Casp2: (TS25, RNase protection) PMID:10618441; (TS18, RNase protection) PMID:10618441; 3 more
- Unc13b: (TS19, RNA in situ) PMID:16602821
- Cdr2: (TS19, RNA in situ) PMID:16602821
- Acot7: (TS19, RNA in situ) PMID:16602821; (TS22, RNA in situ) PMID:14681479
- Dpysl4: (TS22, RNA in situ) PMID:14681479
- Rexo2: (TS25, RNA in situ) PMID:14651920; (TS21, RNA in situ) PMID:14651920; 1 more
- Rasgrp2: (TS24, RT-PCR) PMID:15142957
- Nrep: (TS19, RNA in situ) PMID:16602821
- Ccn1: (TS22, RNA in situ) PMID:14681479; (TS21, RT-PCR) PMID:23863479
- Abcb7: (TS19, RNA in situ) PMID:16602821
- Acat2: (TS22, RNA in situ) PMID:14681479
- Plxna3: (TS19, RNA in situ) PMID:16602821; (TS22, RNA in situ) PMID:14681479
- Mat2b: (TS22, RNA in situ) PMID:14681479
- Ube2ql1: (TS23, RNA in situ) PMID:21267068
- Glb1: (TS22, RNA in situ) PMID:14681479
- Med14: (TS22, RNA in situ) PMID:14681479
- Pla2g5: (TS22, RNA in situ) PMID:14681479
- Lap3: (TS22, RNA in situ) PMID:14681479
- Wnt10a: (TS22, RNA in situ) PMID:14681479; (TS23, northern) PMID:8875992; 1 more
- Hecw1: (TS22, RNA in situ) PMID:14681479
- Jag1: (TS17, RNA in situ) PMID:9108364; (TS22, RT-PCR) PMID:11937492; 3 more
- Wif1: (TS22, RNA in situ) PMID:34321999; (TS22, RNA in situ) PMID:14681479; 1 more
- Col1a2: (TS25, RT-PCR) PMID:17873295
- Sostdc1: (TS19, RNA in situ) PMID:16602821
- Nudt5: (TS22, RNA in situ) PMID:14681479
- Ndufa5: (TS22, RNA in situ) PMID:14681479
- Prkag2: (TS22, RNA in situ) PMID:14681479
- Prdm1: (TS16, western) PMID:23048031; (TS17, immunohistochemistry) PMID:23048031; 1 more
- Kif2a: (TS19, western) PMID:28591194
- Klf3: (TS17, RNA in situ) PMID:15618518
- Abcb8: (TS19, RNA in situ) PMID:16602821
- Dnajb1: (TS19, RNA in situ) PMID:16602821
- Mir92-1 (microRNA 92-1): (TS28, RT-PCR) PMID:21660949; (TS21, RT-PCR) PMID:21660949; 1 more
- Celsr1: (TS28, RNA in situ) PMID:11850187
- Esd: (TS22, RNA in situ) PMID:14681479
- Thrsp: (TS19, RNA in situ) PMID:16602821; (TS22, RNA in situ) PMID:14681479
- Adcy7: (TS22, RNA in situ) PMID:14681479
- Sim2: (TS17, RNA in situ) PMID:8812055
- Mettl6: (TS22, RNA in situ) PMID:14681479
- Rnf227: (TS23, RNA in situ) PMID:21267068
- Hars1: (TS22, RNA in situ) PMID:14681479
- Nrf1: (TS20, RNA in situ) PMID:21194568
- Hdc: (TS22, RNA in situ) PMID:14681479
- Crot: (TS28, RT-PCR) PMID:28335007
- Ptprd: (TS18, RT-PCR) PMID:31914388; (TS22, RNA in situ) PMID:14681479
- Prmt5: (TS17, immunohistochemistry) PMID:23048031; (TS17, western) PMID:23048031
- Btbd17: (TS19, RNA in situ) PMID:16602821
- Krtap3-3: (TS19, RNA in situ) PMID:16602821
- Prr15: (TS19, RNA in situ) PMID:12768423
- Psmc1: (TS25, RNA in situ) PMID:14651920; (TS27, RNA in situ) PMID:14651920; 1 more
- Spred1: (TS19, western) PMID:20047999; (TS19, RNA in situ) PMID:20047999
- Colgalt2: (TS19, RNA in situ) PMID:16602821
- Sirpa: (TS19, RNA in situ) PMID:16602821
- Slc2a12: (TS22, RNA in situ) PMID:14681479; (TS23, RNA in situ) PMID:21267068
- Mllt3 (myeloid/lymphoid or mixed-lineage leukemia; translocated to, 3): (TS21, knock-in reporter) PMID:19000783; (TS21, RNA in situ) PMID:19000783; 1 more
- 9630010G10Rik: (TS19, RNA in situ) PMID:16602821
- Inpp5d: (TS22, RNA in situ) PMID:14681479
- Tnc: (TS22, RNA in situ) PMID:9367432; (TS28, northern) PMID:1717349; 1 more
- Nkd1: (TS19, RNA in situ) PMID:16602821
- Csnk2a1: (TS22, RNA in situ) PMID:14681479; (TS19, RNA in situ) PMID:16602821
- Cd81: (TS22, RNA in situ) PMID:14681479
- Napa: (TS19, RNA in situ) PMID:16602821
- Cacybp: (TS23, RNA in situ) PMID:21267068
- Ndufs3: (TS22, RNA in situ) PMID:14681479
- Plekhb1: (TS19, RNA in situ) PMID:16602821
- Ccnd1: (TS16, RT-PCR) PMID:34746147; (TS21, immunohistochemistry) PMID:16627858; 5 more
- Mir23a (microRNA 23a): (TS27, RT-PCR) PMID:21718763; (TS28, RT-PCR) PMID:21718763; 1 more
- Ndufv3: (TS22, RNA in situ) PMID:14681479
- Gtf2e1: (TS22, RNA in situ) PMID:14681479
- Optn: (TS22, RNA in situ) PMID:14681479
- Cdk4: (TS19, RNA in situ) PMID:16602821; (TS19, RNA in situ) PMID:20059953; 5 more
- Pip5k1a: (TS22, RNA in situ) PMID:14681479
- Jam3: (TS21, RNA in situ) PMID:24952961
- Ezh2: (TS19, RNA in situ) PMID:20059953; (TS19, western) PMID:26499080
- Hacd3: (TS19, RNA in situ) PMID:16602821
- Mboat2: (TS22, RNA in situ) PMID:14681479
- Rgs5: (TS28, knock-in reporter)
- Lrrk2: (TS22, RNA in situ) PMID:20403420; (TS20, RNA in situ) PMID:20403420
- Mirg (miRNA containing gene): (TS21, RNA in situ) PMID:22033866
- Smarca4: (TS23, RNA in situ) PMID:21267068; (TS22, RNA in situ) PMID:14681479
- Bmx: (TS19, RNA in situ) PMID:16602821; (TS20, RNA in situ) PMID:11382770
- Ank1: (TS19, RNA in situ) PMID:16602821
- Acadsb: (TS22, RNA in situ) PMID:14681479
- Ryk: (TS22, RNA in situ) PMID:14681479
- Fgfr2: (TS17, RT-PCR) PMID:9010207; (TS22, RNA in situ) PMID:38056728; 5 more
- Gpc1: (TS17, RNA in situ) PMID:17107664
- Barx1: (TS15, RNA in situ) PMID:9122247; (TS20, RNA in situ) PMID:9122247; 1 more
- Bmp2: (TS19, RNA in situ) PMID:9187146; (TS20, RNA in situ) PMID:10625551; 3 more
- Ca1: (TS22, RNA in situ) PMID:14681479
- Brca2: (TS16, RT-PCR) PMID:34746147; (TS22, RNA in situ) PMID:14681479
- Stmn1: (TS20, immunohistochemistry) PMID:11226711
- Nedd4l (neural precursor cell expressed, developmentally down-regulated gene 4-like): (TS19, RNA in situ) PMID:16602821
- Qars1: (TS22, RNA in situ) PMID:14681479
- Foxo6: (TS24, RNA in situ) PMID:16326148; (TS22, RNA in situ) PMID:16326148
- Ndel1: (TS22, RNA in situ) PMID:14681479
- Sdc4: (TS17, immunohistochemistry) PMID:12761845
- Hras: (TS19, RT-PCR) PMID:28117393
- Ankrd10: (TS15, RNA in situ) PMID:20059953; (TS19, RNA in situ) PMID:20059953; 1 more
- Dusp1: (TS22, RNA in situ) PMID:14681479; (TS19, RNA in situ) PMID:16602821
- Mir127: (TS28, RT-PCR) PMID:21718763; (TS24, RT-PCR) PMID:21718763; 1 more
- Fah: (TS22, RNA in situ) PMID:14681479
- Eef1a1: (TS19, RNA in situ) PMID:16602821
- Mitf: (TS23, RNA in situ) PMID:21267068
- Rgs8: (TS19, RNA in situ) PMID:16602821
- Evx1: (TS19, RNA in situ) PMID:16602821
- Pld1: (TS22, RNA in situ) PMID:14681479
- Zic1: (TS23, RNA in situ) PMID:35377797; (TS17, RNA in situ) PMID:20059953; 5 more
- Grik4: (TS22, RNA in situ) PMID:10729342; (TS23, RNA in situ) PMID:11165475
- Mir135a-2: (TS24, RT-PCR) PMID:21718763; (TS27, RT-PCR) PMID:21718763; 1 more
- Galnt14 (polypeptide N-acetylgalactosaminyltransferase 14): (TS22, RNA in situ) PMID:14681479; (TS23, RNA in situ) PMID:21267068
- Mir9-3hg: (TS21, RT-PCR) PMID:21368052
- Wnt3a: (TS19, RNA in situ) PMID:12351199; (TS19, RNA in situ) PMID:9006071; 24 more
- Ifngr2 (interferon gamma receptor 2): (TS22, RNA in situ) PMID:14681479
- Cfap276: (TS28, western) PMID:31199454; (TS28, RT-PCR) PMID:31199454
- Irx3: (TS19, RNA in situ) PMID:16602821; (TS15, RNA in situ) PMID:20059953
- Csnk1d: (TS19, RNA in situ) PMID:16602821
- Mgat4b: (TS22, RNA in situ) PMID:14681479
- Nkx2-2: (TS21, RNA in situ) PMID:17804629; (TS19, RNA in situ) PMID:9886035
- Syt2: (TS22, RNA in situ) PMID:14681479
- Mlycd (malonyl-CoA decarboxylase): (TS22, RNA in situ) PMID:14681479
- Slc22a17: (TS19, RNA in situ) PMID:16602821; (TS22, RNA in situ) PMID:14681479
- Fgfr4 (fibroblast growth factor receptor 4): (TS28, RT-PCR) PMID:8883961; (TS22, RNA in situ) PMID:14681479; 2 more
- Eef1e1: (TS19, RNA in situ) PMID:16602821
- Oprm1 (opioid receptor, mu 1): (TS26, immunohistochemistry) PMID:11731457; (TS19, RNA in situ) PMID:9502813; 2 more
- Nudcd1: (TS21, RNA in situ) PMID:15328020
- Prdx6: (TS22, RNA in situ) PMID:14681479
- Zmiz2: (TS23, RNA in situ) PMID:21267068
- Adra2c: (TS19, RNA in situ) PMID:16602821
- Pfkp: (TS22, RNA in situ) PMID:14681479
- Drd5: (TS19, RNA in situ) PMID:16602821
- Celsr2: (TS28, knock-in reporter)
- Ctf2: (TS20, RNA in situ) PMID:15051883
- Rsph1: (TS22, RNA in situ) PMID:14681479
- Aurkb (aurora kinase B): (TS22, RNA in situ) PMID:14681479; (TS16, RT-PCR) PMID:34746147
- Ndrg4 (N-myc downstream regulated gene 4): (TS19, RNA in situ) PMID:16602821; (TS17, RNA in situ) PMID:15618518; 1 more
- Inka2 (inka box actin regulator 2): (TS20, RNA in situ) PMID:26292052; (TS24, RNA in situ) PMID:26292052; 2 more
- Farp2: (TS19, RNA in situ) PMID:16602821; (TS20, RNA in situ) PMID:12935915
- Igf2: (TS22, RNA in situ) PMID:34321999; (TS22, RNA in situ) PMID:14681479; 1 more
- Trip13: (TS22, RNA in situ) PMID:14681479
- Mirlet7a-1: (TS24, RT-PCR) PMID:21718763; (TS28, RT-PCR) PMID:21718763; 2 more
- Tle5: (TS17, RNA in situ) PMID:20059953; (TS19, RNA in situ) PMID:20059953; 1 more
- Eif4a2: (TS27, RNA in situ) PMID:14651920; (TS21, RNA in situ) PMID:14651920; 1 more
- Mdk: (TS19, RNA in situ) PMID:16602821; (TS22, RNA in situ) PMID:14681479
- Phyh (phytanoyl-CoA hydroxylase): (TS22, RNA in situ) PMID:14681479
- Sema5a: (TS28, knock-in reporter); (TS19, RNA in situ) PMID:16602821; 2 more
- Hdac6: (TS19, RNA in situ) PMID:16602821
- Ppp1r12a: (TS28, western) PMID:21880919
- Adamts4: (TS28, knock-in reporter)
- Casr: (TS19, RNA in situ) PMID:16602821
- Eif2b5: (TS19, RNA in situ) PMID:16602821
- Mcm7: (TS19, RNA in situ) PMID:20059953; (TS22, RNA in situ) PMID:14681479; 2 more
- Adss2: (TS22, RNA in situ) PMID:14681479
- Twsg1: (TS28, RT-PCR); (TS17, RNA in situ) PMID:15843411
- Leo1: (TS18, western) PMID:23791194
- Lgi3: (TS23, RT-PCR) PMID:16545924
- Smim11: (TS22, RNA in situ) PMID:14681479
- Ralgapb: (TS19, RNA in situ) PMID:16602821
- Sat1: (TS22, RNA in situ) PMID:14681479
- Atf7ip: (TS18, RNA in situ) PMID:21194568; (TS20, RNA in situ) PMID:21194568
- Rgs4: (TS28, knock-in reporter)
- Glrx2: (TS22, RNA in situ) PMID:14681479
- Ghitm: (TS22, RNA in situ) PMID:14681479
- Artn: (TS19, RNA in situ) PMID:16602821
- Atp11a: (TS19, RNA in situ) PMID:16602821
- Tesc: (TS19, RNA in situ) PMID:19345287
- Fkbp7: (TS19, RNA in situ) PMID:16602821
- Thtpa: (TS22, RNA in situ) PMID:14681479
- Ebf2: (TS22, RNA in situ) PMID:9211912; (TS17, RNA in situ) PMID:22421355; 7 more
- Srrm4 (serine/arginine repetitive matrix 4): (TS18, RT-PCR) PMID:21884984
- Tspan14: (TS19, RNA in situ) PMID:16602821
- Efemp2: (TS28, RT-PCR); (TS28, knock-in reporter)
- Eif3a: (TS19, RNA in situ) PMID:16602821
- Itm2c: (TS19, RNA in situ) PMID:16602821
- Snrpe: (TS19, RNA in situ) PMID:16602821
- Arfgef3: (TS19, RNA in situ) PMID:16602821
- Cask: (TS22, RNA in situ) PMID:14681479
- Metrnl: (TS19, RNA in situ) PMID:16602821
- 2410002F23Rik: (TS19, RNA in situ) PMID:16602821
- Fat2: (TS28, RT-PCR) PMID:16059920
- Pde8b: (TS22, RNA in situ) PMID:14681479
- Adrb2: (TS26, RT-PCR) PMID:20805681; (TS25, RT-PCR) PMID:20805681; 4 more
- Mir181b-2: (TS21, RT-PCR) PMID:23650073
- Ly96: (TS20, immunohistochemistry) PMID:10891475
- Nme7: (TS22, RNA in situ) PMID:14681479
- Mir485 (microRNA 485): (TS23, RNA in situ) PMID:21267068
- Lrrtm1: (TS19, RNA in situ) PMID:16602821
- Gldc: (TS19, RNA in situ) PMID:16602821; (TS22, RNA in situ) PMID:14681479
- Ppp1r11: (TS19, RNA in situ) PMID:16602821
- Polr3e: (TS22, RNA in situ) PMID:14681479
- Hesx1: (TS15, RNA in situ) PMID:12086465; (TS16, RNA in situ) PMID:15110720
- Sncb: (TS19, RNA in situ) PMID:16602821; (TS20, immunohistochemistry) PMID:9648883
- Ppat: (TS22, RNA in situ) PMID:14681479
- Pdgfra: (TS27, RT-PCR) PMID:30654933; (TS22, RNA in situ) PMID:14681479; 6 more
- Nars1: (TS22, RNA in situ) PMID:14681479
- Rnaseh1: (TS19, RNA in situ) PMID:16602821
- Pafah1b1: (TS22, RT-PCR) PMID:22522921; (TS27, RT-PCR) PMID:22522921; 8 more
- Pkd1: (TS19, RNA in situ) PMID:16602821; (TS17, RNA in situ) PMID:10213389
- Stradb: (TS19, RNA in situ) PMID:16602821
- Isl1: (TS19, knock-in reporter) PMID:23906961; (TS26, immunohistochemistry) PMID:11731457; 13 more
- Ogdh: (TS22, RNA in situ) PMID:14681479
- Paics: (TS22, RNA in situ) PMID:14681479
- Cxcl13: (TS19, RNA in situ) PMID:16602821
- Mir9-3: (TS15, RT-PCR) PMID:21368052; (TS22, RNA in situ) PMID:21368052; 7 more
- Rgma: (TS22, RNA in situ) PMID:14985445; (TS28, RNA in situ) PMID:14678836; 1 more
- Mir9-1: (TS20, RNA in situ) PMID:21368052; (TS17, RT-PCR) PMID:21368052; 7 more
- Enpp5: (TS19, RNA in situ) PMID:16602821
- Rptor (regulatory associated protein of MTOR, complex 1): (TS19, RNA in situ) PMID:16602821
- Nwd1: (TS17, immunohistochemistry) PMID:30004576
- S1pr1: (TS20, RNA in situ) PMID:18924241; (TS21, RNA in situ) PMID:12401212; 3 more
- Srsf1: (TS19, RNA in situ) PMID:16602821
- Grk2 (G protein-coupled receptor kinase 2): (TS19, RNA in situ) PMID:16602821
- Mmp15: (TS22, RNA in situ) PMID:14681479
- Gpld1: (TS22, RNA in situ) PMID:14681479
- Ppp1cb: (TS22, RNA in situ) PMID:34321999
- Scrn1: (TS19, RNA in situ) PMID:16602821
- Hdac3: (TS16, RNA in situ) PMID:20979029; (TS21, RNA in situ) PMID:20979029; 1 more
- Zmynd15: (TS19, RNA in situ) PMID:16602821
- Ednrb: (TS28, RT-PCR) PMID:10194519; (TS19, RNA in situ) PMID:16602821; 1 more
- Nme6: (TS22, RNA in situ) PMID:14681479
- Elk3: (TS22, RNA in situ) PMID:14681479
- Mdga1: (TS15, RNA in situ) PMID:16641224
- Cbx5: (TS19, RNA in situ) PMID:16602821; (TS22, RNA in situ) PMID:14681479
- Adgra3: (TS17, RNA in situ) PMID:18848646
- Slc2a5: (TS19, RNA in situ) PMID:16602821
- Kif1a: (TS17, RNA in situ) PMID:15618518
- Gpx3: (TS17, RNA in situ) PMID:21948268; (TS21, immunohistochemistry) PMID:21948268; 4 more
- Sertad4b: (TS22, RNA in situ) PMID:14681479
- Shc4: (TS17, RNA in situ) PMID:22948967; (TS20, RNA in situ) PMID:22948967; 1 more
- Dcun1d1: (TS17, RT-PCR) PMID:10777668; (TS20, RNA in situ) PMID:10777668
- Hdac4: (TS20, RT-PCR) PMID:27798109; (TS26, RT-PCR) PMID:27798109; 1 more
- Gmppa (GDP-mannose pyrophosphorylase A): (TS19, RNA in situ) PMID:16602821
- Trim5: (TS19, RNA in situ) PMID:16602821
- Nes: (TS24, RT-PCR) PMID:12668607; (TS15, immunohistochemistry) PMID:22842144; 46 more
- Mfap2: (TS19, RNA in situ) PMID:16602821
- Gys1: (TS22, RNA in situ) PMID:14681479
- Cntn4: (TS19, RNA in situ) PMID:16602821
- Phactr4: (TS19, RNA in situ) PMID:16602821
- Mtpn: (TS19, RNA in situ) PMID:20059953; (TS22, RNA in situ) PMID:14681479; 2 more
- Bdkrb1: (TS28, RT-PCR)
- Ehhadh: (TS22, RNA in situ) PMID:14681479
- Dhcr24: (TS19, RNA in situ) PMID:16602821; (TS22, RNA in situ) PMID:14681479
- Trit1: (TS22, RNA in situ) PMID:14681479
- Ccdc91: (TS19, RNA in situ) PMID:16602821
- Robo3: (TS20, immunohistochemistry) PMID:30697732; (TS20, immunohistochemistry) PMID:19366869; 9 more
- Aldh3a2: (TS22, RNA in situ) PMID:14681479
- Cimip2c (ciliary microtubule inner protein 2C): (TS19, RNA in situ) PMID:16602821
- Zfp568: (TS19, RNA in situ) PMID:16602821
- Fxyd7: (TS24, RT-PCR) PMID:15142957
- Ptprk: (TS24, RT-PCR) PMID:15142957; (TS19, RNA in situ) PMID:16602821; 1 more
- Cntf: (TS22, RNA in situ) PMID:14681479
- Qdpr: (TS22, RNA in situ) PMID:14681479
- Slc7a8: (TS28, knock-in reporter)
- Lrrc24: (TS17, RNA in situ) PMID:18848646
- Tecr: (TS22, RNA in situ) PMID:14681479
- Mpc1: (TS19, RNA in situ) PMID:16602821
- Gbgt1: (TS22, RNA in situ) PMID:14681479
- Srrm1: (TS19, RNA in situ) PMID:16602821
- Arl6: (TS20, RNA in situ) PMID:27170093
- Acot2: (TS22, RNA in situ) PMID:14681479
- Ascl1: (TS26, RNA in situ) PMID:8951061; (TS23, immunohistochemistry) PMID:16957084; 31 more
- Cnih3: (TS22, RNA in situ) PMID:14681479
- Ahctf1: (TS19, RNA in situ) PMID:16602821
- Cfh: (TS19, RNA in situ) PMID:16602821
- Atp5mc2: (TS22, RNA in situ) PMID:14681479
- Diras1: (TS19, RNA in situ) PMID:16602821
- Mir29a: (TS28, RT-PCR) PMID:21718763; (TS27, RT-PCR) PMID:21718763; 1 more
- Nfyb: (TS22, RNA in situ) PMID:14681479
- Cacna1a: (TS28, RT-PCR) PMID:20188150; (TS27, RT-PCR) PMID:20188150; 1 more
- Pkia: (TS22, RNA in situ) PMID:14681479
- Ankrd11: (TS19, western) PMID:25556659
- Plcb3: (TS22, RNA in situ) PMID:14681479
- Cyfip2: (TS19, RNA in situ) PMID:16602821
- Acsl6: (TS22, RNA in situ) PMID:14681479
- Hoxc8 (homeobox C8): (TS22, RNA in situ) PMID:14681479
- Sec11c: (TS22, RNA in situ) PMID:14681479
- Rcan1: (TS22, RNA in situ) PMID:14681479; (TS19, RNA in situ) PMID:11231093; 1 more
- Nckap5l: (TS19, RNA in situ) PMID:16602821
- Gtf3c2: (TS22, RNA in situ) PMID:14681479
- Spry2: (TS16, RNA in situ) PMID:11960706; (TS15, RNA in situ) PMID:17693063; 1 more
- Kpna4: (TS22, RNA in situ) PMID:14681479
- Gtf2ird1: (TS20, immunohistochemistry) PMID:12971990; (TS17, immunohistochemistry) PMID:12971990; 6 more
- Pde1b: (TS22, RNA in situ) PMID:14681479; (TS28, knock-in reporter)
- Smc4: (TS22, RNA in situ) PMID:14681479
- Ndufb8: (TS22, RNA in situ) PMID:14681479
- Mgat5: (TS22, RNA in situ) PMID:14681479
- Pdgfa: (TS22, knock-in reporter) PMID:25166724; (TS28, knock-in reporter) PMID:25166724
- Gdnf: (TS19, RNA in situ) PMID:16602821
- Fermt2: (TS25, RNA in situ) PMID:14651920; (TS21, RNA in situ) PMID:14651920; 1 more
- Rdh5: (TS18, RNA in situ) PMID:9539749
- Map4k3: (TS22, RNA in situ) PMID:14681479
- Fgf15: (TS21, RNA in situ) PMID:11922976; (TS21, RNA in situ) PMID:12915315; 9 more
- Rsu1: (TS27, RNA in situ) PMID:14651920; (TS25, RNA in situ) PMID:14651920; 1 more
- Rian: (TS17, RNA in situ) PMID:21305344; (TS17, RNA in situ) PMID:21855964; 3 more
- Thy1: (TS24, RT-PCR) PMID:15142957
- Nt5c2 (5'-nucleotidase, cytosolic II): (TS22, RNA in situ) PMID:14681479
- H3c6: (TS28, RT-PCR) PMID:26159997
- Slc22a12: (TS28, knock-in reporter)
- Dlat: (TS22, RNA in situ) PMID:14681479
- Olfm1: (TS19, RNA in situ) PMID:16602821
- Stx4a (syntaxin 4A (placental)): (TS19, RNA in situ) PMID:16602821
- Igfbp3: (TS25, RNA in situ) PMID:14651920; (TS21, RNA in situ) PMID:14651920; 2 more
- Meg3 (maternally expressed 3): (TS22, RNA in situ) PMID:16356785; (TS28, RT-PCR) PMID:10759892
- Plcxd3: (TS22, RT-PCR) PMID:27798109; (TS20, RT-PCR) PMID:27798109; 1 more
- S100b: (TS26, immunohistochemistry) PMID:26395491; (TS28, immunohistochemistry) PMID:26395491; 1 more
- Calu: (TS19, RNA in situ) PMID:16602821
- Trim44: (TS19, RNA in situ) PMID:16602821
- Elavl4 (ELAV like RNA binding protein 4): (TS24, RT-PCR) PMID:20584986; (TS26, RT-PCR) PMID:20584986; 7 more
- Brap: (TS19, RNA in situ) PMID:16602821
- Ppp1r14c: (TS20, RNA in situ) PMID:34170322
- Uqcrc2: (TS22, RNA in situ) PMID:14681479
- Serf1: (TS19, RNA in situ) PMID:16602821
- Arnt2: (TS25, RNA in situ) PMID:12502753; (TS23, RNA in situ) PMID:12502753; 3 more
- Egfr: (TS19, RNA in situ) PMID:16602821; (TS24, immunohistochemistry) PMID:11684657; 1 more
- Il17rd: (TS20, RNA in situ) PMID:11960706; (TS16, RNA in situ) PMID:11960706
- Gdi2: (TS22, RNA in situ) PMID:14681479
- Ncdn: (TS20, knock-in reporter) PMID:14559245; (TS23, knock-in reporter) PMID:14559245
- B4gat1: (TS22, RNA in situ) PMID:14681479
- Sh3glb2 (SH3-domain GRB2-like endophilin B2): (TS23, RNA in situ) PMID:21267068
- Klf10: (TS19, RNA in situ) PMID:16602821
- Crtc2: (TS22, RNA in situ) PMID:14681479
- B2m: (TS26, RT-PCR) PMID:20805681; (TS24, RT-PCR) PMID:20805681; 4 more
- Arglu1: (TS28, RT-PCR) PMID:30698747
- Or1e21: (TS19, RNA in situ) PMID:16602821
- Hgsnat: (TS19, RNA in situ) PMID:16602821
- Ikzf5: (TS21, RNA in situ) PMID:15328020
- Fem1a: (TS19, RNA in situ) PMID:16602821
- Trim28: (TS19, RNA in situ) PMID:16602821
- Mthfr: (TS22, RNA in situ) PMID:14681479; (TS19, RNA in situ) PMID:16602821
- Bmyc (brain expressed myelocytomatosis oncogene): (TS19, RNA in situ) PMID:16602821
- Smarcd3 (SWI/SNF related BAF chromatin remodeling complex subunit D3): (TS19, RNA in situ) PMID:14701856
- Son: (TS22, RNA in situ) PMID:14681479
- Wiz: (TS19, RNA in situ) PMID:16602821
- Usp14: (TS19, RNA in situ) PMID:16602821
- Pgam2: (TS22, RNA in situ) PMID:14681479
- Ldlr: (TS20, western) PMID:21518694; (TS28, RT-PCR) PMID:9726247; 1 more
- Bax: (TS21, RNase protection) PMID:10618441; (TS15, RNA in situ) PMID:29775594; 5 more
- Atp5mf: (TS19, RNA in situ) PMID:16602821; (TS22, RNA in situ) PMID:14681479
- Rundc1: (TS19, RNA in situ) PMID:16602821
- Atp6v1a: (TS22, RNA in situ) PMID:14681479
- Twf1: (TS22, RNA in situ) PMID:14681479
- Snord115: (TS23, RT-PCR) PMID:25300248; (TS27, RT-PCR) PMID:25300248; 1 more
- Atp8a1: (TS28, knock-in reporter); (TS24, RT-PCR) PMID:15142957; 1 more
- Rad51: (TS16, RT-PCR) PMID:34746147
- Bmpr1b: (TS17, RNA in situ) PMID:7750489; (TS17, RNA in situ) PMID:19393343; 1 more
- Dlx6os2: (TS20, RNA in situ) PMID:9415433
- Ckmt1: (TS22, RNA in situ) PMID:14681479
- Ecel1: (TS19, RNA in situ) PMID:16602821
- Bcat1: (TS28, RNA in situ) PMID:17150414; (TS20, RNA in situ) PMID:17150414; 3 more
- Mrps16: (TS19, RNA in situ) PMID:16602821
- Tmsb10: (TS22, RNA in situ) PMID:24165879
- Ccna1: (TS16, RT-PCR) PMID:34746147
- Nrxn3: (TS23, RNA in situ) PMID:7722633
- Cd14: (TS18, RT-PCR) PMID:20456021
- Prkcd (protein kinase C, delta): (TS19, RNA in situ) PMID:16602821
- Supt16: (TS22, RNA in situ) PMID:14681479; (TS17, RNA in situ) PMID:20059953
- Ephb1: (TS21, RNA in situ) PMID:7609620; (TS20, immunohistochemistry) PMID:24038449; 7 more
- Ddost (dolichyl-di-phosphooligosaccharide-protein glycotransferase): (TS22, RNA in situ) PMID:14681479
- Hs2st1: (TS20, knock-in reporter) PMID:14654220; (TS22, knock-in reporter) PMID:14654220
- Fgf3 (fibroblast growth factor 3): (TS22, RNA in situ) PMID:14681479; (TS28, RT-PCR) PMID:8883961
- Numb: (TS19, RNA in situ) PMID:16602821; (TS18, immunohistochemistry) PMID:12361975; 1 more
- Pura: (TS22, RNA in situ) PMID:14681479
- Ilf2: (TS21, RNA in situ) PMID:11804788
- Mllt10: (TS19, RNA in situ) PMID:20059953
- Apobec3: (TS22, RNA in situ) PMID:14681479
- Glrb: (TS22, RNA in situ) PMID:14681479
- Sfrp4: (TS22, RNA in situ) PMID:14681479
- Sox6: (TS23, knock-in reporter) PMID:11702786; (TS15, RNA in situ) PMID:20059953; 5 more
- Fn1: (TS24, RT-PCR) PMID:15142957
- Maged1: (TS19, RNA in situ) PMID:20059953; (TS18, RNA in situ) PMID:12204258
- Xpr1: (TS23, RNA in situ) PMID:21267068
- Taf1: (TS19, RNA in situ) PMID:20059953; (TS15, RNA in situ) PMID:20059953; 1 more
- Aldh4a1: (TS22, RNA in situ) PMID:14681479
- Atp6v1g2: (TS22, RNA in situ) PMID:14681479
- Acot3 (acyl-CoA thioesterase 3): (TS22, RNA in situ) PMID:14681479
- Pfkfb4: (TS19, RNA in situ) PMID:16602821; (TS22, RNA in situ) PMID:14681479
- Ptger4: (TS19, RNA in situ) PMID:16602821
- Elovl5: (TS22, RNA in situ) PMID:14681479
- Vdac2: (TS22, RNA in situ) PMID:14681479
- Adora2a: (TS19, RNA in situ) PMID:16602821
- Mast2: (TS19, RNA in situ) PMID:16602821
- Dhx58: (TS19, RNA in situ) PMID:16602821
- Myg1 (melanocyte proliferating gene 1): (TS20, RNA in situ) PMID:19014353
- Basp1: (TS21, RNA in situ) PMID:15328020; (TS15, RNA in situ) PMID:20059953; 2 more
- Cops7b: (TS19, RNA in situ) PMID:16602821
- Gpx8: (TS22, RNA in situ) PMID:14681479
- Sall2: (TS19, RNA in situ) PMID:16602821; (TS19, RNA in situ) PMID:18818376; 2 more
- Cdkl5: (TS26, RT-PCR) PMID:27798109; (TS20, RT-PCR) PMID:27798109; 1 more
- Cdkn2d: (TS16, RT-PCR) PMID:34746147; (TS19, RNA in situ) PMID:16602821
- Il34: (TS19, RNA in situ) PMID:20504948; (TS28, RT-PCR) PMID:20504948
- Pdxp: (TS22, RNA in situ) PMID:14681479
- Galnt10: (TS22, RNA in situ) PMID:14681479; (TS22, RNA in situ) PMID:11278534
- Bicd2: (TS19, RNA in situ) PMID:16602821
- Fads1: (TS22, RNA in situ) PMID:14681479
- Senp2: (TS19, RNA in situ) PMID:16602821
- Adcy4: (TS22, RNA in situ) PMID:14681479; (TS28, knock-in reporter)
- Cep152: (TS28, western) PMID:35259752
- Traf6: (TS16, RNA in situ) PMID:11007897
- Ern2 (endoplasmic reticulum to nucleus signalling 2): (TS19, RNA in situ) PMID:16602821
- Rtn4rl1: (TS28, RNA in situ) PMID:14664809
- Frem3: (TS28, RT-PCR) PMID:17462874
- Cbarp: (TS23, RNA in situ) PMID:21267068
- Ak4: (TS22, RNA in situ) PMID:14681479; (TS19, RNA in situ) PMID:16602821
- Cds2: (TS19, RNA in situ) PMID:16602821
- Neil3: (TS27, RNA in situ) PMID:19426544; (TS23, RT-PCR) PMID:19426544; 1 more
- Lix1: (TS22, RNA in situ) PMID:14681479
- Hnrnpab: (TS17, RNA in situ) PMID:20059953; (TS19, RNA in situ) PMID:20059953; 2 more
- Pmm2: (TS22, RNA in situ) PMID:14681479; (TS27, immunohistochemistry) PMID:16115222
- Ca2: (TS22, RNA in situ) PMID:14681479
- Cox7c: (TS22, RNA in situ) PMID:14681479
- Cdk14: (TS22, RNA in situ) PMID:14681479
- Cxxc1 (CXXC finger protein 1): (TS19, RNA in situ) PMID:16602821
- Dscam (DS cell adhesion molecule): (TS20, RNA in situ) PMID:9426258; (TS19, RNA in situ) PMID:9426258; 1 more
- Hlf: (TS22, RNA in situ) PMID:14681479
- Suv39h2: (TS22, RNA in situ) PMID:14681479
- Ehf: (TS19, RNA in situ) PMID:16602821
- Fibin: (TS28, RT-PCR) PMID:21615908
- Ghr: (TS19, RNA in situ) PMID:16602821
- Ly76: (TS19, immunohistochemistry) PMID:25733312
- Cbs: (TS22, RNA in situ) PMID:14681479; (TS17, RNA in situ) PMID:12588964
- Sort1: (TS19, RNA in situ) PMID:16602821
- Uqcrh: (TS27, RNA in situ) PMID:14651920; (TS21, RNA in situ) PMID:14651920; 2 more
- Adnp: (TS19, RNA in situ) PMID:16602821
- Ppfia1: (TS19, RNA in situ) PMID:16602821
- Map4k4 (mitogen-activated protein kinase kinase kinase kinase 4): (TS23, RNA in situ) PMID:21267068
- Hmgcs2: (TS22, RNA in situ) PMID:14681479
- Ippk: (TS22, RNA in situ) PMID:14681479
- Rlbp1: (TS22, RNA in situ) PMID:21996446; (TS22, immunohistochemistry) PMID:21996446
- Rad54b: (TS22, RNA in situ) PMID:14681479
- Mapk15: (TS23, RNA in situ) PMID:21267068
- Gad2: (TS20, RNA in situ) PMID:10931484; (TS22, immunohistochemistry) PMID:28924206; 4 more
- Zmiz1 (zinc finger, MIZ-type containing 1): (TS17, RNA in situ) PMID:18053775
- Notch4: (TS19, RNA in situ) PMID:16602821
- Pole3: (TS22, RNA in situ) PMID:14681479
- Grik1: (TS22, RNA in situ) PMID:14681479
- Dgkb: (TS22, RNA in situ) PMID:14681479
- St8sia4: (TS16, RNA in situ) PMID:9499389
- Steap1: (TS19, RNA in situ) PMID:16602821; (TS21, RT-PCR) PMID:23863479
- Arid1b: (TS22, RNA in situ) PMID:14681479
- Sfrp5: (TS22, RNA in situ) PMID:14681479
- Msto1: (TS22, RNA in situ) PMID:14681479
- Katna1: (TS25, RT-PCR) PMID:30448058; (TS21, RT-PCR) PMID:30448058; 2 more
- Slc35e4: (TS22, RNA in situ) PMID:14681479
- Mcm6 (minichromosome maintenance complex component 6): (TS19, RNA in situ) PMID:20059953; (TS17, RNA in situ) PMID:20059953; 1 more
- Cdk5: (TS22, RNA in situ) PMID:14681479; (TS19, RNA in situ) PMID:16602821; 1 more
- Kmt2e: (TS22, RNA in situ) PMID:14681479
- Htr4: (TS22, RT-PCR) PMID:20805681; (TS25, RT-PCR) PMID:19998416; 10 more
- Mir19b-1: (TS27, RT-PCR) PMID:21718763; (TS23, RT-PCR) PMID:21660949; 4 more
- Dusp10: (TS22, RNA in situ) PMID:14681479
- Hsf2: (TS15, RNA in situ) PMID:9122205; (TS17, western) PMID:9122205; 2 more
- Ip6k2: (TS22, RNA in situ) PMID:14681479
- Trio: (TS22, western) PMID:30177526; (TS28, RT-PCR) PMID:16943433; 2 more
- Sv2c: (TS22, RNA in situ) PMID:14681479
- Fam193b: (TS19, RNA in situ) PMID:16602821
- Rps14: (TS22, RNA in situ) PMID:24165879
- Grp: (TS22, RNA in situ) PMID:14681479
- Ndrg2: (TS22, RNA in situ) PMID:14681479; (TS19, RNA in situ) PMID:22143493; 1 more
- Kit: (TS28, RNA in situ) PMID:1811937; (TS21, RNA in situ) PMID:1280558; 2 more
- Clasp2: (TS23, RNA in situ) PMID:21267068
- Dmtn: (TS19, RNA in situ) PMID:16602821
- Ptdss1: (TS22, RNA in situ) PMID:14681479
- Gcnt1: (TS22, RNA in situ) PMID:14681479
- Mrpl15: (TS19, RNA in situ) PMID:16602821
- Cacna2d1: (TS24, RT-PCR) PMID:20188150; (TS24, RT-PCR) PMID:15142957; 2 more
- Ftsj3: (TS19, RNA in situ) PMID:16602821
- Mir18: (TS24, RT-PCR) PMID:21718763; (TS28, RT-PCR) PMID:21718763; 3 more
- Bmp1 (bone morphogenetic protein 1): (TS19, RNA in situ) PMID:16602821
- Alyref: (TS19, RNA in situ) PMID:20059953; (TS17, RNA in situ) PMID:20059953; 1 more

Identifier: EMAPA:16910
Parent terms: part of future forebrain; part of forebrain
Child terms with annotated genes: telencephalic vesicle (11); telencephalon floor plate (5); telencephalon lateral wall (3087); telencephalon roof plate (11); telencephalon mantle layer (800); telencephalon marginal layer (162); telencephalon ventricular layer (3087); lateral ventricle (451); cerebral cortex (7302); choroid invagination (434); corpus striatum (3260); telencephalon meninges (180); olfactory lobe (5178); temporal lobe (43); allocortex (4973); ganglionic eminence (1876); basal ganglia (2865); telencephalon septum (1389); hippocampus (4804); basal forebrain (548); hippocampal formation (4970); dentate gyrus primordium (21); prospective hippocampal fissure (3); telencephalon subventricular zone (1279); cerebral hemisphere (7315); cortical hem (101); rostral migratory stream (105); pallium (5258); subpallium (42); cortical antihem (13); telencephalon vascular element (33)
